Set: GOCC_OUTER_DENSE_FIBER
Species: Homo sapiens
Database: MSigDB 2026.2.Hs, GO cellular component
Description: outer dense fiber
Exact source: GO:0001520

Members (7):
- AK1 (adenylate kinase 1)
- CIMAP1A (ciliary microtubule associated protein 1A)
- CTSH (cathepsin H)
- DDX6 (DEAD-box helicase 6)
- FLACC1 (flagellum associated containing coiled-coil domains 1)
- RSPH1 (radial spoke head component 1)
- TMEM232 (transmembrane protein 232)
